# oocyte maturation

Organism: Mus musculus
Source: Gene Ontology annotations
Aspect: biological process
Evidence codes: IBA biological aspect of ancestor; IDA direct assay; IEA electronic annotation; IGI genetic interaction; IMP mutant phenotype; ISO sequence orthology; ISS sequence or structural similarity; NAS non-traceable author statement

A developmental process, independent of morphogenetic (shape) change, that is required for an oocyte to attain its fully functional state. Oocyte maturation commences after reinitiation of meiosis commonly starting with germinal vesicle breakdown, and continues up to the second meiotic arrest prior to fertilization.

Genes annotated directly (28):
- Asb7 (ankyrin repeat and SOCS box-containing 7): acts upstream of or within, IMP PMID:33251222
- Foxo3 (forkhead box O3): acts upstream of or within, IMP PMID:12855809
- Ythdf2 (YTH N6-methyladenosine RNA binding protein 2): involved in, IMP PMID:28867294
- Insl3 (insulin-like 3): involved in, ISO
- Ereg (epiregulin): involved in, ISS; ISO; IEA
- Washc1 (WASH complex subunit 1): involved in, IMP PMID:24998208
- Tut7 (terminal uridylyl transferase 7): involved in, IMP PMID:28792939; IEA
- Ptk2b (PTK2 protein tyrosine kinase 2 beta): involved in, ISO
- Brca2 (breast cancer 2, early onset): acts upstream of or within, IMP PMID:14660434
- Rab24 (RAB24, member RAS oncogene family): involved in, IMP PMID:31496367
- Rxfp2 (relaxin/insulin-like family peptide receptor 2): involved in, ISO; IEA
- Oosp2 (oocyte secreted protein 2): involved in, ISO
- Mos (Mos proto-oncogene, serine/threonine kinase): involved in, ISS; IEA; ISO
- Plcb1 (phospholipase C, beta 1): involved in, NAS PMID:17725492
- Trip13 (thyroid hormone receptor interactor 13): acts upstream of or within, IGI with Rec8 (occurs in oocyte) PMID:17696610; IMP (occurs in ovary) PMID:17696610
- Rps6ka2 (ribosomal protein S6 kinase A2): acts upstream of or within, IDA PMID:15526037
- Zar1 (zygote arrest 1): involved in, IDA PMID:31598710; IDA (part of negative regulation of translation; part of mRNA stabilization) PMID:36264786; IBA
- Dmc1 (DNA meiotic recombinase 1): acts upstream of or within, IMP (results in maturation of oocyte) PMID:17696610
- Dazl (deleted in azoospermia-like): acts upstream of or within, IMP (results in maturation of secondary oocyte) PMID:21460039
- Cdc25b (cell division cycle 25B): acts upstream of or within, IMP (occurs in germ cell of ovary; results in maturation of oocyte) PMID:11912493
- Rec8 (REC8 meiotic recombination protein): acts upstream of or within, IGI with Trip13 (occurs in ovary; results in maturation of oocyte) PMID:17696610; IMP (occurs in ovary; results in maturation of oocyte) PMID:17696610
- Pde3a (phosphodiesterase 3A, cGMP inhibited): acts upstream of or within, IDA (results in maturation of oocyte) PMID:11420239 | involved in, IEA
- Washc5 (WASH complex subunit 5): involved in, IMP PMID:24998208
- Fbxo5 (F-box protein 5): acts upstream of or within, IDA PMID:15526037; IMP PMID:15526037
- Zar1l (zygote arrest 1-like): involved in, IDA PMID:31598710; IBA
- Tut4 (terminal uridylyl transferase 4): involved in, IMP PMID:28792939; IEA
- Ccnb1 (cyclin B1): involved in, ISO; IEA
- Pabpc1l (poly(A) binding protein, cytoplasmic 1-like): acts upstream of or within, IMP PMID:22621333; IDA PMID:26134869 | involved in, IBA; IEA; ISO

Further genes annotated to more specific terms (5):
Ednra, Lsm14b, Npr2, Edn1, Nppc

Identifier: GO:0001556
Parent terms: is a developmental process involved in reproduction; is a cell maturation; part of oocyte development
Child terms with annotated genes: meiotic cell cycle process involved in oocyte maturation (5)
